actin cytoskeleton morphology: abnormal (1,1'-azobis(N,N-dimethylformamide))
Saccharomyces cerevisiae S288C, Saccharomyces Genome Database phenotype annotations

Parent terms: is a actin cytoskeleton morphology: abnormal

Genes whose perturbation gives this phenotype (1):
- MTL1 (Mtl1p): null, classical genetics PMID:15637049
